Organism: Xenopus tropicalis
Source: Gene Ontology annotations
Aspect: biological process
Evidence codes: IBA biological aspect of ancestor; IEA electronic annotation

Genes annotated directly (2):
- bbox1 (butyrobetaine (gamma), 2-oxoglutarate dioxygenase (gamma-butyrobetaine hydroxylase) 1): acts upstream of or within, IEA | involved in, IBA
- tmlhe (trimethyllysine hydroxylase, epsilon): acts upstream of or within, IEA | involved in, IBA

GO term: carnitine biosynthetic process
The chemical reactions and pathways resulting in the formation of carnitine (hydroxy-trimethyl aminobutyric acid), a compound that participates in the transfer of acyl groups across the inner mitochondrial membrane.
Identifier: GO:0045329
Synonyms: carnitine anabolism; carnitine biosynthesis; carnitine formation; carnitine synthesis; vitamin Bt biosynthesis; vitamin Bt biosynthetic process
Parent terms: is a amino-acid betaine biosynthetic process; is a carnitine metabolic process
